Set: eor-1
Species: Caenorhabditis elegans
Database: WormEnrichr library Gene Interaction Hubs BioGRID 2018
Set type: interaction partners of the named gene

Genes (23):
dpy-22, ham-3, attf-3, ceh-60, nekl-2, dve-1, hmg-1.2, trr-1, mys-1, eps-8, tam-1, lin-29, swsn-9, qua-1, gsk-3, hlh-30, kin-10, pbrm-1, ceh-18, mat-3, sdc-2, sem-5, din-1
